cell proliferation involved in kidney development (GO:0072111)
Homo sapiens, miEAA, GO Annotations indirect mature

microRNAs (7):
hsa-miR-21-5p, hsa-miR-219a-5p, hsa-miR-93-5p, hsa-miR-200c-3p, hsa-miR-1271-5p, hsa-miR-451a, hsa-miR-520c-3p
